Relations of Homo sapiens LENG8 in curated interaction databases, through Pathway Commons

LENG8 interacts with AATF (BioGRID) [PMID 31363146]; ABT1 (BioGRID) [PMID 33961781]; ACTC1 (BioGRID) [PMID 30890647]; ALG13 (BioGRID) [PMID 29395067]; ANKHD1 (BioGRID) [PMID 32296183]; ANOS1 (BioGRID) [PMID 33961781]; APEX1 (BioGRID) [PMID 34079125]; APOBEC3C (BioGRID) [PMID 33961781]; AR (BIND/IntAct/BioGRID) [PMID 16137620, 33640491]; ARID5A (IntAct/BioGRID) [PMID 32296183]; ASF1A (BioGRID) [PMID 34079125]; ATF2 (BIND) [PMID 15546613]; ATN1 (IntAct/BioGRID) [PMID 16713569, 32296183]; BAG3 (IntAct/BioGRID) [PMID 32296183]; BLVRA (BIND) [PMID 16137620]; BMI1 (BioGRID) [PMID 24457600]; BRD7 (BioGRID) [PMID 30940648]; BTBD8 (IntAct/BioGRID) [PMID 26496610]; C10orf55 (IntAct/BioGRID) [PMID 32296183]; C9orf78 (BioGRID) [PMID 35241646]; CAMK2A (IntAct/BioGRID) [PMID 32296183]; CAND1 (IntAct/BioGRID) [PMID 21145461]; CARM1 (BIND) [PMID 16137620]; CCDC59 (IntAct/BioGRID) [PMID 28514442, 33961781]; CCNF (BioGRID) [PMID 33729478].
LENG8 interacts with CD6 (BioGRID) [PMID 33961781]; CDC6 (BIND) [PMID 16109380]; CEP70 (IntAct/BioGRID) [PMID 25416956]; CFAP53 (IntAct/BioGRID) [PMID 32296183]; CIAO1 (BioGRID) [PMID 37689310]; CIMIP2B (IntAct/BioGRID) [PMID 32296183]; CLDN11 (BIND) [PMID 15924147]; COG2 (IntAct/BioGRID) [PMID 32296183]; CPSF6 (BioGRID) [PMID 35271311]; CPSF7 (IntAct/BioGRID) [PMID 32296183]; CREBBP (BIND) [PMID 15829968]; CRYAB (IntAct/BioGRID) [PMID 26186194, 28514442]; CSNK2B (BioGRID) [PMID 33961781]; CTNNB1 (BIND) [PMID 15829968]; CYSRT1 (IntAct/BioGRID) [PMID 32296183]; DDX39B (BioGRID) [PMID 35271311]; DDX55 (BioGRID) [PMID 33961781]; DHX40 (BioGRID) [PMID 34079125]; DHX8 (BioGRID) [PMID 34079125]; DMRTB1 (IntAct/BioGRID) [PMID 19060904]; DVL3 (IntAct/BioGRID) [PMID 32296183]; E2F4 (BIND) [PMID 11799067, 15525513, 15782160]; EGLN3 (BioGRID) [PMID 26972000]; EP300 (BIND) [PMID 16137620]; ESR1 (IntAct/BioGRID) [PMID 31527615].
LENG8 interacts with ESR2 (BioGRID) [PMID 29509190]; EXOSC10 (BioGRID) [PMID 29395067]; FBL (BioGRID) [PMID 34079125]; FEV (IntAct/BioGRID) [PMID 35140242]; FGF12 (BioGRID) [PMID 33961781]; FMR1 (IntAct) [PMID 31413325]; GFAP (IntAct) [PMID 32814053]; GSE1 (IntAct/BioGRID) [PMID 32296183]; H2BC21 (IntAct/BioGRID) [PMID 30021884]; H2BC5 (IntAct/BioGRID) [PMID 30021884]; HDLBP (BioGRID) [PMID 36244648]; HMGA1 (BIND) [PMID 15924147]; HMGXB4 (IntAct/BioGRID) [PMID 32296183]; HNRNPA1 (BioGRID) [PMID 34079125]; HNRNPL (BioGRID) [PMID 35271311]; HNRNPM (IntAct/BioGRID) [PMID 32296183]; HOOK1 (BioGRID) [PMID 28718761]; HSPB1 (IntAct) [PMID 32814053]; HYPK (BioGRID) [PMID 23272104]; IKBKG (IntAct/BioGRID) [PMID 32296183]; IL27RA (IntAct/BioGRID) [PMID 28514442]; INCA1 (IntAct/BioGRID) [PMID 32296183]; INTS11 (IntAct/BioGRID) [PMID 32296183]; ISCA1 (BioGRID) [PMID 33961781]; JPH3 (IntAct) [PMID 32814053].
LENG8 interacts with JUN (BIND) [PMID 15546613]; KAT5 (BIND) [PMID 15829968]; KCNE3 (BioGRID) [PMID 33961781]; KDM1A (IntAct/BioGRID) [PMID 23455924]; KIF1B (IntAct) [PMID 32814053]; KLF16 (IntAct/BioGRID) [PMID 35140242]; KLF5 (IntAct/BioGRID) [PMID 35140242]; LASP1 (IntAct/BioGRID) [PMID 32296183]; LGALS3BP (IntAct/BioGRID) [PMID 28514442]; MAGEB2 (BioGRID) [PMID 33961781]; MAGED1 (IntAct/BioGRID) [PMID 32296183]; MAPK1IP1L (IntAct/BioGRID) [PMID 19060904, 32296183]; MBD3 (BIND) [PMID 14633992]; MCM5 (BIND) [PMID 16109380]; MECP2 (BIND/IntAct/BioGRID) [PMID 14633992, 28514442]; MED1 (BIND) [PMID 16137620]; MEX3C (BioGRID) [PMID 26471122]; MIA3 (IntAct/BioGRID) [PMID 32296183]; MKI67 (IntAct/BioGRID) [PMID 26949251]; MNDA (IntAct/BioGRID) [PMID 25665578]; MPHOSPH6 (BioGRID) [PMID 33961781]; MSX2 (IntAct/BioGRID) [PMID 32296183]; MYC (BioGRID) [PMID 30415952, 36424410]; MYCN (BioGRID) [PMID 35013218]; MYOZ3 (IntAct/BioGRID) [PMID 32296183].
LENG8 interacts with NAA40 (BioGRID) [PMID 33916271]; NCBP3 (IntAct/BioGRID) [PMID 26382858, 32296183, 32960270]; NCOA1 (BIND) [PMID 16137620]; NCOA2 (BIND) [PMID 16137620]; NCOA3 (BIND) [PMID 16137620]; NDUFV2 (IntAct) [PMID 32814053]; NIFK (BioGRID) [PMID 34079125]; NOP56 (BioGRID) [PMID 34079125]; NRBP1 (BioGRID) [PMID 33961781]; NUP35 (BioGRID) [PMID 32344865]; NUTM2F (BioGRID) [PMID 32296183]; OAZ1 (IntAct/BioGRID) [PMID 26496610]; ODAD4 (IntAct/BioGRID) [PMID 28514442]; ORC1 (BIND) [PMID 16109380]; ORC2 (BIND) [PMID 15910003, 16109380]; ORC4 (BIND) [PMID 16109380]; PCID2 (IntAct/BioGRID) [PMID 32296183]; PER2 (IntAct/BioGRID) [PMID 32296183]; PHB1 (BioGRID) [PMID 27025967]; PIP4K2A (IntAct/BioGRID) [PMID 28514442, 33961781]; PLCD4 (BioGRID) [PMID 33961781]; PLEKHA4 (BioGRID) [PMID 31091453]; PLEKHJ1 (BioGRID) [PMID 33961781]; POLR2A (BIND) [PMID 15899964]; PPP1CC (IntAct/BioGRID) [PMID 26186194, 28514442, 33961781].
LENG8 interacts with PRDM16 (BioGRID) [PMID 32296183]; PRMT5 (IntAct/BioGRID) [PMID 23455924]; PRMT6 (IntAct/BioGRID) [PMID 23455924]; PROK2 (BioGRID) [PMID 33961781]; PRPS1 (IntAct) [PMID 32814053]; PURG (BioGRID) [PMID 33961781]; PYGO1 (IntAct/BioGRID) [PMID 20936779]; RAD18 (BioGRID) [PMID 31076518]; RAF1 (BioGRID) [PMID 36244648]; RBL2 (BIND) [PMID 15525513]; RGL1 (BioGRID) [PMID 33961781]; RHOXF2 (IntAct/BioGRID) [PMID 16189514]; RIGI (BioGRID) [PMID 32513696]; RNF43 (BioGRID) [PMID 34702444]; RPL13A (BioGRID) [PMID 33961781]; RPL28 (BioGRID) [PMID 33961781]; RPL31 (BioGRID) [PMID 34079125]; RPL4 (BioGRID) [PMID 33961781]; RPS6 (BioGRID) [PMID 34079125]; RRP1B (IntAct) [PMID 20926688]; RUVBL1 (BIND) [PMID 15829968]; SEM1 (BioGRID) [PMID 16239144, 35271311]; SERPINB13 (BIND) [PMID 15829968]; SIRT6 (BioGRID) [PMID 34244565]; SKA1 (IntAct/BioGRID) [PMID 26496610].
LENG8 interacts with SMARCB1 (IntAct/BioGRID) [PMID 27229929]; SMG7 (BioGRID) [PMID 29395067]; SMN1 (IntAct/BioGRID) [PMID 16189514]; SMN2 (IntAct/BioGRID) [PMID 16189514]; SMYD1 (IntAct/BioGRID) [PMID 23455924]; SNRNP40 (BioGRID) [PMID 37689310]; SNRPA (IntAct/BioGRID) [PMID 25416956, 32296183, 35271311]; SOCS7 (IntAct/BioGRID) [PMID 32296183]; SP1 (BIND) [PMID 15838506]; SP7 (IntAct/BioGRID) [PMID 35140242]; SUPT5H (BioGRID) [PMID 29395067]; SURF6 (BioGRID) [PMID 33961781]; SUV39H1 (IntAct/BioGRID) [PMID 23455924]; SYT2 (BioGRID) [PMID 33961781]; TACR3 (BioGRID) [PMID 33961781]; TAF1 (BIND) [PMID 15899964, 15988478]; TBP (BIND) [PMID 16137620]; TFG (IntAct/BioGRID) [PMID 32296183]; TIPARP (BioGRID) [PMID 35439318]; TLE5 (IntAct/BioGRID) [PMID 32296183]; TMEM263 (BioGRID) [PMID 33961781]; TNIP1 (IntAct/BioGRID) [PMID 32296183]; TP53 (BIND) [PMID 16009130]; TP73 (BIND) [PMID 15893728]; TRAF4 (IntAct/BioGRID) [PMID 32296183].
LENG8 interacts with TSG101 (IntAct/BioGRID) [PMID 32296183]; VGLL3 (IntAct/BioGRID) [PMID 32296183]; WDR55 (IntAct/BioGRID) [PMID 28514442]; WFS1 (IntAct) [PMID 32814053]; WWOX (BioGRID) [PMID 30619736]; XRCC5 (BIND) [PMID 15910003]; ZC3H18 (BioGRID) [PMID 29298432]; ZFC3H1 (IntAct/BioGRID) [PMID 26496610]; ZNF263 (IntAct/BioGRID) [PMID 28514442, 33961781]; ZNF324B (IntAct/BioGRID) [PMID 28514442, 33961781]; ZNF34 (BioGRID) [PMID 32296183]; ZNF467 (BioGRID) [PMID 33961781]; ZNF512 (IntAct/BioGRID) [PMID 28514442, 33961781]; ZNF677 (BioGRID) [PMID 33961781]; ZRANB1 (BioGRID) [PMID 35944360]; ZSCAN31 (IntAct/BioGRID) [PMID 28514442, 33961781]; ZWINT (IntAct/BioGRID) [PMID 26496610].
LENG8 is in a complex with BRCA2 (CORUM) [PMID 16239144]; INTS10 (CORUM) [PMID 16239144]; INTS11 (CORUM) [PMID 16239144]; INTS2 (CORUM) [PMID 16239144]; INTS4 (CORUM) [PMID 16239144]; INTS5 (CORUM) [PMID 16239144]; INTS6 (CORUM) [PMID 16239144]; INTS7 (CORUM) [PMID 16239144]; INTS8 (CORUM) [PMID 16239144]; INTS9 (CORUM) [PMID 16239144]; SAC3D1 (CORUM) [PMID 16239144]; SEM1 (CORUM) [PMID 16239144].